Organism: Homo sapiens
Source: Alliance of Genome Resources disease annotations
Evidence codes: IEA electronic annotation; IEP expression pattern

Associated genes (2):
- CCL4 (C-C motif chemokine ligand 4): marker, IEP PMID:17393419
- CD4 (CD4 molecule): implicated via orthology, IEA based on Cd4 (Rno)

Further genes annotated to more specific terms (6):
CYP1A1, HLA-B, PSTPIP1, SOD2, TAP1, TAP2

Disease: septic arthritis
An arthritis that involves infection by a pathogen located in joint.
Identifier: DOID:813
Synonyms: Bacterial Arthritis; infectious arthritis; Suppurative Arthritis; viral arthritis
Parent terms: is a arthritis
Child terms with annotated genes: PAPA syndrome (1); reactive arthritis (5)
